Transcription factor: ZNF83 (zinc finger protein 83) (part 1 of 3)
Species: Homo sapiens
Database: TFLink, small- and large-scale evidence

Targets (7803):
A1CF, A2ML1, AAAS, AAGAB, AAK1, AAMDC, AAMP, AAR2, AARS2, AARSD1, AASDH, AASS, AATF, ABCA2, ABCA3, ABCA5, ABCA7, ABCA8, ABCB10, ABCB7, ABCB8, ABCB9, ABCC10, ABCC3, ABCD3,
ABCD4, ABCF3, ABCG2, ABHD11, ABHD12, ABHD13, ABHD14A, ABHD14A-ACY1, ABHD14B, ABHD15, ABHD16A, ABHD17B, ABHD17C, ABHD2, ABHD3, ABHD5, ABI1, ABI2, ABITRAM, ABL1, ABL2, ABLIM1, ABLIM2, ABR, ABRAXAS2,
ABT1, ABTB1, ABTB3, ACAA1, ACAA2, ACACA, ACAD11, ACAD8, ACAD9, ACADSB, ACADVL, ACAT2, ACBD3, ACBD5, ACCS, ACE, ACER2, ACLY, ACO2, ACOT11, ACOT2, ACOT7, ACOT8, ACOT9, ACOX2,
ACOX3, ACOXL, ACP1, ACP2, ACP3, ACP6, ACSF2, ACSL1, ACSL5, ACSM3, ACSS2, ACTA2, ACTB, ACTG1, ACTL6A, ACTMAP, ACTN1, ACTN3, ACTR10, ACTR1B, ACTR2, ACTR3B, ACTR3C, ACTR5, ACTR6,
ACTR8, ACVR1, ACVR1B, ACVR1C, ACY1, ACY3, ADA, ADAM10, ADAM11, ADAM15, ADAM17, ADAM22, ADAM9, ADAMTS19, ADAMTSL4, ADAMTSL5, ADAP1, ADAP2, ADAR, ADAT1, ADAT2, ADAT3, ADCK1, ADCK2, ADCY3,
ADCY7, ADCYAP1, ADD3, ADGRA3, ADGRB2, ADGRB3, ADGRE2, ADGRF3, ADGRF4, ADGRG6, ADGRG7, ADGRL1, ADHFE1, ADI1, ADIPOR1, ADIPOR2, ADIRF, ADK, ADNP, ADNP2, ADO, ADORA1, ADORA2A, ADPGK, ADPRHL1,
ADPRM, ADRA2A, ADRM1, ADSL, ADSS2, AEBP2, AFAP1L1, AFDN, AFF4, AFG1L, AFG2A, AFG2B, AFG3L2, AFTPH, AGAP3, AGBL2, AGBL3, AGBL5, AGER, AGFG1, AGGF1, AGL, AGMO, AGPAT1, AGPAT4,
AGPAT5, AGPS, AGR2, AGR3, AHCTF1, AHCY, AHCYL1, AHCYL2, AHDC1, AHI1, AHNAK, AHR, AHRR, AHSA1, AHSA2P, AIDA, AIG1, AIMP2, AIP, AIRIM, AJUBA, AK2, AK3, AK4, AK8,
AK9, AKAP1, AKAP10, AKAP13, AKAP6, AKAP8, AKAP8L, AKAP9, AKIP1, AKIRIN1, AKIRIN2, AKR1A1, AKR1B10, AKR1D1, AKR1E2, AKT1, AKT1S1, AKT2, AKTIP, ALAD, ALAS1, ALDH16A1, ALDH18A1, ALDH1A1, ALDH1A2,
ALDH1A3, ALDH1B1, ALDH2, ALDH3A1, ALDH3A2, ALDH3B1, ALDH6A1, ALDH7A1, ALDOA, ALG1, ALG10, ALG10B, ALG11, ALG13, ALG14, ALG2, ALG3, ALG5, ALG6, ALKBH2, ALKBH3, ALKBH5, ALKBH6, ALKBH7, ALKBH8,
ALMS1, ALOX12, ALOX12B, ALOX5, ALOXE3, ALPK1, ALPL, ALPP, ALS2, AMBP, AMBRA1, AMD1, AMDHD1, AMER1, AMIGO1, AMIGO2, AMMECR1, AMMECR1L, AMN, AMN1, AMOTL2, AMPD2, AMZ2, ANAPC1, ANAPC13,
ANAPC15, ANAPC16, ANAPC2, ANAPC5, ANG, ANGEL2, ANK1, ANK2, ANK3, ANKDD1B, ANKFY1, ANKHD1, ANKHD1-EIF4EBP3, ANKLE2, ANKMY2, ANKRD1, ANKRD10, ANKRD11, ANKRD12, ANKRD13A, ANKRD13B, ANKRD13C, ANKRD13D, ANKRD17, ANKRD18A,
ANKRD22, ANKRD24, ANKRD26, ANKRD27, ANKRD28, ANKRD31, ANKRD33, ANKRD34A, ANKRD36B, ANKRD37, ANKRD40CL, ANKRD42, ANKRD46, ANKRD49, ANKRD50, ANKRD54, ANKRD62, ANKRD65, ANKRD9, ANKS1A, ANKS3, ANKS4B, ANKS6, ANKZF1, ANLN,
ANO10, ANO6, ANO7, ANO8, ANP32A, ANP32E, ANPEP, ANTXR2, ANXA2, ANXA3, ANXA4, AOAH, AOPEP, AP1G1, AP1G2, AP1M1, AP1S3, AP2A1, AP2A2, AP2B1, AP2M1, AP2S1, AP3B2, AP3M1, AP3M2,
AP3S1, AP3S2, AP4B1, AP4E1, AP4M1, AP5M1, AP5Z1, APAF1, APBA3, APBB1, APBB2, APBB3, APC, APC2, APEH, APEX2, APH1A, APH1B, API5, APIP, APLF, APMAP, APOBEC1, APOBEC3B, APOBEC3C,
APOBEC3D, APOL1, APOL2, APOLD1, APOOL, APPL1, APPL2, APRT, APTX, AQP11, AQR, ARAF, ARAP1, ARAP3, ARCN1, AREG, ARF1, ARF3, ARF4, ARF5, ARF6, ARFGEF2, ARFIP2, ARGLU1, ARHGAP1,
ARHGAP11A, ARHGAP12, ARHGAP18, ARHGAP21, ARHGAP25, ARHGAP26, ARHGAP27, ARHGAP28, ARHGAP32, ARHGAP40, ARHGAP44, ARHGAP45, ARHGAP5, ARHGDIA, ARHGDIG, ARHGEF1, ARHGEF10L, ARHGEF12, ARHGEF16, ARHGEF17, ARHGEF2, ARHGEF26, ARHGEF28, ARHGEF3, ARHGEF37,
ARHGEF38, ARID1B, ARID3A, ARID3B, ARID4A, ARID4B, ARID5B, ARIH2, ARIH2OS, ARL13B, ARL14, ARL14EP, ARL15, ARL16, ARL2, ARL2-SNX15, ARL2BP, ARL3, ARL4A, ARL6, ARL6IP1, ARL6IP5, ARMC1, ARMC10, ARMC5,
ARMC6, ARMC9, ARMCX5, ARMH3, ARMH4, ARNT2, ARPC1A, ARPC3, ARPC4, ARPC4-TTLL3, ARPC5, ARPC5L, ARPIN, ARPIN-AP3S2, ARPP19, ARRB1, ARRB2, ARRDC1, ARRDC3, ARRDC4, ARSJ, ARTN, ARV1, ASAH1, ASAH2B,
ASAP3, ASB1, ASB13, ASB3, ASB4, ASB7, ASCC1, ASCC2, ASCC3, ASDURF, ASF1A, ASF1B, ASH1L, ASH2L, ASIC1, ASMTL, ASNS, ASNSD1, ASPH, ASPHD1, ASPHD2, ASPM, ASS1, ASTE1, ASXL1,
ATAD1, ATAD2, ATAD2B, ATAD3A, ATAD3B, ATAD5, ATAT1, ATCAY, ATE1, ATF1, ATF2, ATF4, ATF5, ATF6, ATF7, ATF7-NPFF, ATF7IP, ATF7IP2, ATG101, ATG12, ATG13, ATG14, ATG16L1, ATG4C, ATG4D,
ATG5, ATG7, ATG9A, ATG9B, ATIC, ATL1, ATL2, ATN1, ATOSA, ATOX1, ATP10B, ATP10D, ATP11A, ATP13A1, ATP13A2, ATP13A3, ATP13A4, ATP1A3, ATP1B1, ATP2B1, ATP5F1A, ATP5F1B, ATP5F1C, ATP5F1D, ATP5F1E,
ATP5IF1, ATP5MC1, ATP5MC2, ATP5MC3, ATP5MF, ATP5MF-PTCD1, ATP5MG, ATP5PB, ATP5PF, ATP5PO, ATP6AP1, ATP6V0A2, ATP6V0B, ATP6V0D1, ATP6V0E1, ATP6V0E2, ATP6V1A, ATP6V1C1, ATP6V1D, ATP6V1E1, ATP6V1E2, ATP6V1F, ATP6V1G2, ATP6V1G2-DDX39B, ATP6V1H,
ATP7A, ATP7B, ATP8A1, ATP8B3, ATP8B4, ATP9B, ATPAF1, ATPAF2, ATPSCKMT, ATR, ATRAID, ATRIP, ATRX, ATXN1, ATXN10, ATXN1L, ATXN2, ATXN2L, ATXN3, ATXN7, ATXN7L1, ATXN7L3, ATXN7L3B, AUH, AUP1,
AURKA, AURKAIP1, AURKB, AVEN, AVL9, AVPI1, AXDND1, AXIN2, AXL, AZI2, AZIN1, AZIN2, B2M, B3GALNT2, B3GALT5, B3GNT3, B3GNT4, B4GALNT3, B4GALT1, B4GALT2, B4GALT3, B4GALT4, B4GALT7, B4GAT1, B9D1,
BABAM1, BABAM2, BACE1, BACH1, BACH2, BAG2, BAG4, BAHCC1, BAIAP2, BAIAP2L1, BAK1, BAMBI, BANF1, BANP, BAP18, BARHL1, BATF, BAX, BAZ1B, BAZ2A, BAZ2B, BBC3, BBIP1, BBLN, BBOF1,
BBOX1, BBS1, BBS2, BBS5, BBS9, BBX, BCAP29, BCAP31, BCAR3, BCAS2, BCAS3, BCAT1, BCCIP, BCDIN3D, BCKDHA, BCL11A, BCL11B, BCL2, BCL2L1, BCL2L12, BCL2L13, BCL2L14, BCL2L2, BCL3, BCL7B,
BCL7C, BCL9L, BCLAF1, BCO1, BCORL1, BCS1L, BDH1, BDH2, BDP1, BECN1, BEGAIN, BEST1, BEST3, BET1, BET1L, BFAR, BFSP1, BHLHA15, BHLHE40, BHLHE41, BICD1, BICD2, BICDL1, BICDL2, BICRA,
BICRAL, BIN1, BIN3, BIRC2, BIRC3, BIRC5, BIVM, BKGD, BLM, BLOC1S1, BLOC1S2, BLOC1S3, BLOC1S4, BLOC1S6, BLTP1, BLTP2, BLTP3A, BLTP3B, BLVRA, BLZF1, BMAL1, BMAL2, BMERB1, BMF, BMP4,
BMP6, BMP7, BMPR1A, BMPR1B, BMS1, BNIP1, BNIP3L, BNIP5, BOD1, BOD1L1, BOLA1, BOP1, BORCS7, BORCS7-ASMT, BPGM, BPHL, BPNT1, BPNT2, BPTF, BRAF, BRAP, BRCA1, BRD1, BRD10, BRD2,
BRD3, BRD3OS, BRD4, BRD8, BRF1, BRF2, BRI3, BRIP1, BRIX1, BRK1, BRME1, BRMS1L, BROX, BRPF1, BRPF3, BRWD1, BRWD3, BSCL2, BSDC1, BSG, BTBD1, BTBD10, BTBD19, BTBD6, BTBD7,
BTBD9, BTF3, BTF3L4, BTG1, BTG2, BTN2A1, BTNL8, BTNL9, BTRC, BUB1, BUB1B, BUB3, BUD13, BUD23, BUD31, BZW1, BZW2, C10orf143, C10orf67, C11orf21, C11orf24, C11orf52, C11orf65, C11orf68, C11orf98,
C12orf43, C12orf60, C12orf76, C14orf132, C14orf93, C15orf40, C16orf46, C17orf100, C17orf58, C17orf67, C17orf75, C18orf21, C18orf32, C18orf54, C19orf25, C19orf33, C19orf38, C19orf44, C19orf47, C19orf48P, C19orf53, C1D, C1GALT1, C1GALT1C1, C1orf105,
C1orf122, C1orf159, C1orf167, C1orf174, C1orf21, C1orf210, C1orf216, C1orf52, C1orf53, C1orf56, C1orf74, C1QTNF6, C1QTNF8, C1RL, C22orf23, C2CD2L, C2CD4A, C2CD5, C2orf92, C3orf38, C3orf52, C3orf86P, C4orf33, C4orf46, C5orf15,
C5orf24, C5orf34, C5orf52, C6orf120, C6orf141, C6orf52, C6orf89, C7orf25, C8orf33, C8orf44, C8orf76, C9orf43, C9orf72, C9orf85, CA11, CA12, CA13, CA2, CA5B, CAB39, CAB39L, CABIN1, CABLES1, CABLES2, CABYR,
CACNA1D, CACNA2D4, CACNB1, CACNB2, CACNB3, CACNG7, CACUL1, CACYBP, CAD, CADM1, CADM4, CADPS, CAGE1, CALB1, CALCOCO1, CALCOCO2, CALM1, CALM2, CALM3, CALR, CALR3, CALU, CAMK1, CAMK2D, CAMK2N1,
CAMK2N2, CAMKK2, CAMSAP2, CAMTA1, CAMTA2, CAND1, CANT1, CANX, CAP2, CAPG, CAPN1, CAPN10, CAPN15, CAPN2, CAPN7, CAPN8, CAPNS1, CAPS2, CAPZA2, CAPZB, CARD10, CARD14, CARD19, CARF, CARHSP1,
CARINH, CARM1, CARNMT1, CARS2, CASC3, CASD1, CASKIN2, CASP2, CASP3, CASP6, CASP7, CASP8, CASP9, CASS4, CAST, CASTOR3P, CASZ1, CAT, CATSPERD, CATSPERG, CAV1, CAV2, CBFA2T2, CBFA2T3, CBFB,
CBLB, CBR1, CBX1, CBX7, CBX8, CC2D1A, CCAR1, CCAR2, CCDC102B, CCDC107, CCDC112, CCDC117, CCDC12, CCDC121, CCDC122, CCDC124, CCDC125, CCDC126, CCDC134, CCDC136, CCDC138, CCDC146, CCDC15, CCDC150, CCDC157,
CCDC159, CCDC163, CCDC171, CCDC174, CCDC186, CCDC191, CCDC192, CCDC194, CCDC22, CCDC24, CCDC25, CCDC28A, CCDC28A-AS1, CCDC30, CCDC32, CCDC34, CCDC38, CCDC47, CCDC51, CCDC59, CCDC6, CCDC66, CCDC69, CCDC71, CCDC71L,
CCDC77, CCDC78, CCDC86, CCDC87, CCDC88A, CCDC88B, CCDC88C, CCDC9, CCDC90B, CCDC93, CCDC97, CCKBR, CCL15, CCL15-CCL14, CCM2, CCN1, CCN2, CCNA2, CCNB1, CCNB1IP1, CCND1, CCND2, CCND3, CCNDBP1, CCNE2,
CCNG1, CCNG2, CCNH, CCNI, CCNI2, CCNJL, CCNK, CCNL1, CCNL2, CCNQ, CCNT2, CCNYL1, CCP110, CCR4, CCS, CCSER1, CCT2, CCT3, CCT4, CCT5, CCT6A, CCT8, CD109, CD164, CD200,
CD209, CD24, CD274, CD276, CD2AP, CD2BP2, CD300LG, CD320, CD55, CD63, CD68, CD70, CD81, CD82, CD84, CDA, CDADC1, CDAN1, CDC123, CDC20, CDC23, CDC25A, CDC25B, CDC25C, CDC26,
CDC27, CDC34, CDC37, CDC37L1, CDC40, CDC42BPA, CDC42BPG, CDC42EP2, CDC42EP4, CDC42SE1, CDC45, CDC50A, CDC50B, CDC5L, CDC6, CDC7, CDC73, CDCA2, CDCA3, CDCA4, CDCA5, CDCA7, CDCA7L, CDCA8, CDH1,
CDH17, CDH23, CDH24, CDH3, CDH5, CDHR3, CDIN1, CDIPT, CDK11A, CDK11B, CDK12, CDK13, CDK16, CDK19, CDK2, CDK20, CDK4, CDK5, CDK5R1, CDK5R2, CDK5RAP1, CDK5RAP2, CDK6, CDK7, CDK8,
CDK9, CDKAL1, CDKL1, CDKL3, CDKL5, CDKN1A, CDKN1B, CDKN2A, CDKN2AIP, CDKN2C, CDKN2D, CDNF, CDON, CDS1, CDS2, CDV3, CEACAM1, CEACAM19, CEACAM21, CEACAM7, CEBPD, CEBPG, CEBPZ, CEBPZOS, CECR2,
CELF6, CELSR1, CELSR3, CEMIP, CEMIP2, CEMP1, CENATAC, CENPC, CENPE, CENPI, CENPL, CENPP, CENPQ, CENPS, CENPS-CORT, CENPT, CENPU, CENPV, CENPW, CENPX, CEP104, CEP112, CEP120, CEP128, CEP131,
CEP152, CEP162, CEP164, CEP170, CEP170B, CEP250, CEP290, CEP350, CEP41, CEP44, CEP57L1, CEP63, CEP68, CEP70, CEP76, CEP83, CEP89, CEP95, CEPT1, CERK, CERS5, CERT1, CES2, CFAP107, CFAP119,
CFAP161, CFAP184, CFAP20, CFAP206, CFAP20DC, CFAP221, CFAP298, CFAP298-TCP10L, CFAP36, CFAP45, CFAP52, CFAP53, CFAP58, CFAP61, CFAP68, CFAP69, CFAP70, CFAP73, CFAP95, CFAP96, CFAP99, CFD, CFDP1, CFL1, CFLAR,
CGB7, CGGBP1, CGN, CGREF1, CHADL, CHAF1A, CHAMP1, CHCHD1, CHCHD10, CHCHD2, CHCHD3, CHCHD4, CHCHD5, CHCHD6, CHCHD7, CHD1, CHD1L, CHD3, CHD4, CHD6, CHD7, CHD8, CHDH, CHEK1, CHEK2,
CHERP, CHFR, CHIC1, CHIC2, CHIT1, CHKA, CHKB, CHKB-CPT1B, CHLSN, CHM, CHMP1A, CHMP1B, CHMP2A, CHMP3, CHMP4A, CHMP4B, CHMP7, CHN2, CHPF, CHPF2, CHPT1, CHRAC1, CHRNA7, CHRNB1, CHRNB2,
CHRNB4, CHRNE, CHST10, CHST11, CHST12, CHTF8, CHUK, CHURC1, CHURC1-FNTB, CIAO1, CIAO2A, CIAPIN1, CIB1, CIB4, CIC, CIDEC, CIMAP1B, CIMIP2C, CIMIP5, CIMIP6, CIRBP, CISD3, CISH, CIT, CKAP2,
CKAP2L, CKAP5, CKB, CKLF, CKLF-CMTM1, CKS2, CLASP1, CLASP2, CLASRP, CLCC1, CLCF1, CLCN2, CLCN3, CLDN12, CLDN16, CLDN2, CLDN4, CLDN6, CLDND1, CLEC16A, CLIC1, CLIC4, CLIP1, CLIP2, CLK3,
CLK4, CLN3, CLN5, CLN6, CLN8, CLNK, CLNS1A, CLP1, CLPB, CLPP, CLPS, CLPTM1, CLPX, CLRN3, CLSPN, CLSTN1, CLTA, CLTC, CLTCL1, CLU, CLUH, CMBL, CMC2, CMPK1, CMPK2,
CMSS1, CMTM7, CMTM8, CNDP2, CNEP1R1, CNGA4, CNGB1, CNIH4, CNKSR1, CNN1, CNN2, CNNM2, CNNM4, CNOT1, CNOT11, CNOT12, CNOT2, CNOT3, CNOT4, CNOT6L, CNOT7, CNOT8, CNP, CNPPD1, CNPY2,
CNPY3, CNR2, CNTD1, CNTLN, CNTROB, COA1, COA3, COA4, COA5, COA6, COA7, COASY, COBLL1, COG1, COG2, COG3, COG4, COG5, COG6, COG8, COL13A1, COL16A1, COL17A1, COL19A1, COL4A2,
COL4A3, COL4A4, COL6A1, COL6A3, COL7A1, COLGALT1, COMMD1, COMMD10, COMMD2, COMMD3-BMI1, COMMD4, COMMD5, COMMD6, COMMD8, COMMD9, COMT, COMTD1, COP1, COPA, COPB1, COPE, COPG1, COPS2, COPS3, COPS4,
COPS5, COPS7A, COPS7B, COPS8, COPZ1, COQ10A, COQ3, COQ4, COQ5, COQ7, COQ8A, COQ8B, COQ9, CORIN, CORO1C, CORO2A, CORO2B, CORO7, COTL1, COX11, COX15, COX16, COX17, COX19, COX20,
COX5A, COX5B, COX6A1, COX6B2, COX7A2, COX7A2L, COX7B, COX7C, COXFA4, COXFA4L2, CP, CPAMD8, CPAP, CPD, CPE, CPEB2, CPEB3, CPEB4, CPLANE2, CPM, CPNE1, CPNE3, CPNE5, CPOX, CPSF1,
CPSF4, CPT1A, CPT2, CPVL, CRABP1, CRACD, CRACR2B, CRADD, CRAMP1, CRAT, CRB2, CREB1, CREB3, CREB3L1, CREB3L2, CREB5, CREBL2, CREBRF, CREBZF, CRELD1, CREM, CRHR1, CRIPAK, CRIPTO, CRK,
CRKL, CRLF3, CRNKL1, CROT, CRPPA, CRTAP, CRTC1, CRTC2, CRY2, CRYBA2, CRYBB1, CRYBG1, CRYBG2, CRYBG3, CRYGN, CRYL1, CRYM, CRYZ, CRYZL1, CSDE1, CSF1, CSF2, CSGALNACT1, CSK, CSKMT,
CSNK1A1, CSNK1G1, CSNK1G2, CSNK1G3, CSNK2B, CSPP1, CSRNP1, CSRNP2, CSRP2, CSTF1, CSTF2, CSTF2T, CSTF3, CSTPP1, CT62, CTBP1, CTDP1, CTDSP1, CTDSP2, CTDSPL2, CTH, CTIF, CTNNA1, CTNNB1, CTNNBIP1,
CTNND1, CTNS, CTR9, CTSA, CTSB, CTSC, CTSD, CTSE, CTSH, CTSW, CTSZ, CTTNBP2, CTU1, CUEDC1, CUEDC2, CUL2, CUL3, CUL4B, CUL5, CUL7, CUTA, CUTC, CUX1, CWC15, CWC22,
CWC25, CWC27, CWF19L1, CXADR, CXCL1, CXCL17, CXCL2, CXCL8, CXCR4, CXXC1, CXXC4, CXXC5, CYB561A3, CYB561D2, CYB5D1, CYB5R4, CYBRD1, CYCS, CYLD, CYP20A1, CYP26B1, CYP2B6, CYP2C8, CYP2R1, CYP2S1,
CYP39A1, CYP46A1, CYP4F11, CYP4F3, CYP51A1, CYREN, CYRIB, CYTH1, CYTH2, CYTH3, CYTIP, CZIB, DAAM1, DAB1, DACT1, DACT3, DAD1, DAGLB, DAND5, DAPK1, DARS2, DAXX, DAZAP1, DAZAP2, DBF4,
DBF4B, DBNL, DBP, DBR1, DBT, DCAF1, DCAF10, DCAF12, DCAF13, DCAF15, DCAF16, DCAF6, DCAF7, DCAF8, DCAKD, DCBLD1, DCBLD2, DCDC2, DCLRE1B, DCLRE1C, DCP1A, DCP1B, DCP2, DCPH1, DCPS,
DCTD, DCTN1, DCTN2, DCTN3, DCTN4, DCTN5, DCTN6, DCTPP1, DCUN1D3, DCUN1D4, DDA1, DDAH2, DDB1, DDB2, DDHD2, DDIT4, DDOST, DDR1, DDR2, DDX1, DDX11, DDX18, DDX19A, DDX19B, DDX20,
DDX21, DDX23, DDX25, DDX39A, DDX3X, DDX3Y, DDX41, DDX42, DDX47, DDX49, DDX5, DDX50, DDX54, DDX55, DDX59, DDX6, DDX60L, DEAF1, DEDD, DEDD2, DEFB125, DEGS1, DELEC1, DENND1A, DENND1B,
DENND2B, DENND2C, DENND3, DENND4A, DENND4B, DENND4C, DENR, DEPDC1B, DEPDC5, DEPDC7, DEPTOR, DERL2, DERPC, DESI2, DET1, DFFA, DFFB, DGAT1, DGAT2, DGCR8, DGKA, DGKD, DGKE, DGLUCY, DGUOK,
DHCR7, DHDDS, DHDH, DHFR, DHFR2, DHODH, DHPS, DHRS1, DHRS12, DHRS13, DHRS4L2, DHRSX, DHTKD1, DHX16, DHX29, DHX30, DHX33, DHX35, DHX36, DHX37, DHX38, DHX57, DHX8, DHX9, DIABLO,
DIAPH1, DIAPH2, DIAPH3, DIMT1, DIP2A, DIP2B, DIP2C, DIPK2A, DIS3, DIS3L, DIS3L2, DISC1, DISP2, DIXDC1, DLD, DLEU1, DLG2, DLG4, DLGAP4, DLGAP5, DLK2, DLL4, DLST, DLX2, DLX6,
DMAC2, DMAC2L, DMAP1, DMRT2, DMTF1, DMTN, DMXL1, DMXL2, DNAAF10, DNAAF19, DNAAF3, DNAAF4, DNAAF5, DNAAF6, DNAAF8, DNAH14, DNAH2, DNAH6, DNAH9, DNAI4, DNAJA1, DNAJA3, DNAJA4, DNAJB1, DNAJB11,
DNAJB13, DNAJB14, DNAJB2, DNAJB4, DNAJB5, DNAJB6, DNAJC1, DNAJC11, DNAJC16, DNAJC17, DNAJC18, DNAJC19, DNAJC2, DNAJC25, DNAJC25-GNG10, DNAJC28, DNAJC30, DNAJC4, DNAJC6, DNAJC7, DNAL1, DNASE1, DNASE2, DNM1L, DNM2,
DNM3, DNMBP, DNMT1, DNPEP, DNPH1, DNTTIP1, DNTTIP2, DOC2A, DOCK1, DOCK11, DOCK4, DOCK6, DOCK7, DOCK9, DOHH, DOK1, DOK4, DOLPP1, DOP1A, DOT1L, DPAGT1, DPCD, DPEP1, DPF2, DPH1,
DPH2, DPH3, DPH5, DPH6, DPM2, DPM3, DPP3, DPP4, DPP7, DPP9, DPY19L4, DPY30, DPYSL2, DR1, DRAM1, DRAM2, DRAP1, DRC12, DRC3, DRC4, DRC8, DRG1, DSC2, DSCC1, DSE,
DSG3, DSN1, DST, DSTN, DSTYK, DTD1, DTL, DTNB, DTWD1, DTWD2, DTX4, DUS2, DUS4L, DUSP10, DUSP11, DUSP12, DUSP14, DUSP16, DUSP19, DUSP2, DUSP22, DUSP23, DUSP28, DUSP4, DUSP6,
DUT, DVL2, DYNC1H1, DYNC1I2, DYNC1LI1, DYNC2I1, DYNC2I2, DYNLL1, DYNLRB1, DYNLRB2, DYNLT1, DYNLT2, DYNLT2B, DYNLT4, DYRK1A, DYRK2, DYRK3, DYRK4, DZANK1, DZIP1L, E2F2, E2F3, E2F5, E2F7, E4F1,
EAF1, EAF2, EAPP, EARS2, EBAG9, EBF1, EBPL, ECD, ECE1, ECE2, ECHDC1, ECHDC2, ECI1, ECM1, ECM2, ECPAS, EDC3, EDEM3, EDN2, EDRF1, EEF1AKMT1, EEF1AKMT4, EEF1AKMT4-ECE2, EEF1D, EEF1E1,
EEF2, EEF2K, EEPD1, EFCAB12, EFCAB13, EFCAB14, EFCAB6, EFCAB7, EFEMP2, EFHB, EFHC1, EFHD1, EFNA1, EFNA3, EFNA4, EFNB1, EFNB3, EFR3B, EFTUD2, EGF, EGFR, EGLN1, EGLN2, EGLN3, EGR1,
EGR2, EHBP1, EHBP1L1, EHD1, EHD2, EHD4, EHF, EHHADH, EHMT1, EHMT2, EI24, EID1, EID2, EID2B, EIF1, EIF1AD, EIF1AX, EIF1B, EIF2AK1, EIF2AK4, EIF2B1, EIF2B2, EIF2B3, EIF2B4, EIF2B5,
EIF2S1, EIF2S2, EIF2S3, EIF3A, EIF3B, EIF3D, EIF3E, EIF3F, EIF3G, EIF3H, EIF3I, EIF3J, EIF3K, EIF3L, EIF3M, EIF4A1, EIF4A2, EIF4A3, EIF4E2, EIF4E3, EIF4ENIF1, EIF4H, EIF5, EIF5A, EIF5A2,
EIF5B, EIF6, EIPR1, ELAC2, ELANE, ELAVL1, ELF1, ELF2, ELF3, ELK4, ELL2, ELL3, ELMO3, ELMOD2, ELMOD3, ELOB, ELOC, ELOF1, ELOVL1, ELOVL5, ELOVL6, ELOVL7, ELP1, ELP2, ELP3,
ELP6, EMC10, EMC4, EMC6, EMC7, EMC9, EMD, EME1, EME2, EMG1, EMID1, EML2, EML6, EMP2, EMSY, EMX1, EN1, ENAH, ENC1, ENDOD1, ENDOG, ENDOV, ENKUR, ENO3, ENOPH1,
ENOSF1, ENOX2, ENPP1, ENPP3, ENPP4, ENTPD4, ENTR1, ENTREP3, ENY2, EOGT, EOLA1, EOLA2, EOMES, EP300, EP400, EP400P1, EPB41, EPB41L2, EPC1, EPC2, EPDR1, EPG5, EPHA1, EPHA10, EPHA3,
EPHB2, EPHB3, EPHB4, EPHB6, EPHX2, EPM2A, EPM2AIP1, EPN2, EPN3, EPOP, EPRS1, EPS15L1, EPS8, EPS8L1, EPS8L3, EPSTI1, ERAP1, ERBB2, ERBB3, ERC1, ERCC1, ERCC2, ERCC3, ERCC4, ERCC5,
ERCC6, ERCC6L2, ERCC8, ERG, ERGIC1, ERGIC2, ERH, ERI1, ERI2, ERI3, ERICH1, ERICH6, ERLEC1, ERLIN2, ERLN, ERMAP, ERMARD, ERMN, ERP29, ERP44, ERV3-1, ERVK3-1, ESAM, ESCO2, ESF1,
ESPL1, ESR2, ESRP1, ESRP2, ESRRA, ESS2, ESYT2, ETAA1, ETF1, ETFB, ETFBKMT, ETFDH, ETS2, ETV2, ETV3, ETV4, ETV5, ETV6, EVA1C, EVI2B, EVI5L, EVPL, EXD2, EXO1, EXO5,
EXOC1, EXOC2, EXOC4, EXOC5, EXOC6, EXOC6B, EXOC7, EXOG, EXOSC1, EXOSC10, EXOSC3, EXOSC5, EXOSC6, EXOSC7, EXOSC8, EXOSC9, EXPH5, EXTL2, EXTL3, EYA1, EYS, F2RL1, F8, FAABTP, FAAH2,
FAAP20, FAAP24, FABP5, FADD, FADS1, FADS2, FAF1, FAHD1, FAHD2A, FAIM, FAM110A, FAM111A, FAM114A2, FAM117A, FAM117B, FAM120A, FAM120AOS, FAM124A, FAM135A, FAM13A, FAM149B1, FAM156A, FAM162A, FAM167A, FAM168A,
FAM168B, FAM169A, FAM174B, FAM174C, FAM177A1, FAM185A, FAM187A, FAM193A, FAM193B, FAM194C, FAM199X, FAM204A, FAM20B, FAM216A, FAM220A, FAM221A, FAM222A, FAM222B, FAM227B, FAM229B, FAM234A, FAM234B, FAM241B, FAM32A, FAM3C,
FAM3D, FAM43A, FAM47E, FAM53C, FAM76A, FAM81A, FAM86B1, FAM8A1, FAM91A1, FAN1, FANCB, FANCC, FANCD2, FANCG, FANCI, FANCL, FANCM, FARP2, FARS2, FAS, FASN, FASTK, FASTKD1, FASTKD2, FASTKD3,
FASTKD5, FAU, FBF1, FBLIM1, FBLN5, FBN3, FBRS, FBXL12, FBXL13, FBXL14, FBXL18, FBXL19, FBXL2, FBXL3, FBXL5, FBXL9P, FBXO15, FBXO16, FBXO21, FBXO22, FBXO24, FBXO27, FBXO28, FBXO3, FBXO30,
FBXO31, FBXO33, FBXO34, FBXO36, FBXO38, FBXO4, FBXO42, FBXO43, FBXO45, FBXO46, FBXO48, FBXO5, FBXO7, FBXO8, FBXO9, FBXW11, FBXW2, FBXW8, FBXW9, FCER2, FCHO1, FCHO2, FCHSD1, FCHSD2, FCSK,
FDFT1, FDPS, FDX2, FDXACB1, FDXR, FEM1A, FEM1B, FEM1C, FEN1, FER, FERMT1, FERMT2, FERMT3, FERRY3, FEZ2, FEZF1, FGD3, FGD4, FGD6, FGF1, FGF17, FGF22, FGF7, FGF9, FGFBP3,
FGFR1, FGFR1OP2, FGFR2, FGFR4, FGFRL1, FGGY, FH, FHAD1, FHDC1, FHIP1A, FHIP1B, FHL2, FHOD1, FIBCD1, FIG4, FIGNL1, FIRRM, FIS1, FITM2, FIZ1, FKBP11, FKBP15, FKBP2, FKBP4, FKBPL,
FKRP, FKTN, FLAD1, FLOT1, FLRT3, FLVCR1, FLYWCH1, FMN1, FNBP1, FNBP4, FNDC3A, FNDC3B, FNIP1, FNTA, FNTB, FOS, FOSL1, FOSL2, FOXA1, FOXA3, FOXD1, FOXJ2, FOXJ3, FOXK2, FOXL1,
FOXM1, FOXN2, FOXN3, FOXN4, FOXO4, FOXO6, FOXP1, FOXP2, FOXP4, FOXQ1, FOXRED1, FPGT, FRA10AC1, FRAT1, FRG1, FRMD4B, FRMD5, FRMD6, FRRS1, FRS2, FRS3, FRYL, FSCN1, FSD1, FSIP1,
FSTL3, FTCD, FTO, FTSJ1, FTSJ3, FUBP1, FUBP3, FUCA1, FUCA2, FUNDC1, FUNDC2, FUOM, FURIN, FUS, FUT2, FUT8, FUZ, FXN, FXR1, FXR2, FXYD5, FYCO1, FYN, FYRD1, FYTTD1,
FZD1, FZD2, FZD3, FZD5, FZD9, FZR1, G3BP1, G3BP2, G6PC3, GAB1, GAB2, GABARAP, GABARAPL1, GABBR1, GABPA, GABPB1, GABPB2, GABRB1, GABRB2, GAD1, GADD45A, GADD45B, GADD45G, GAL3ST1, GALC,
GALK1, GALK2, GALM, GALNS, GALNT10, GALNT11, GALNT12, GALNT5, GALNT6, GALNT7, GALNT8, GALT, GAMT, GAN, GANAB, GAPDH, GAR1, GAREM2, GARIN5A, GARNL3, GAS2, GAS2L1, GATA2, GATA6, GATAD1,
GATAD2A, GATAD2B, GATB, GATC, GATM, GBA1, GBP2, GBX1, GCA, GCAT, GCC1, GCC2, GCDH, GCH1, GCHFR, GCKR, GCLC, GCN1, GCNT3, GCSAML, GCSH, GDAP1, GDAP2, GDE1, GDF11,
GDF15, GDF5, GDF9, GDI2, GDPD5, GDPGP1, GEMIN4, GEMIN6, GEMIN7, GET1, GET3, GFER, GFI1B, GFM1, GFM2, GFOD1, GFOD2, GFUS, GGA1, GGACT, GGCX, GGNBP2, GGPS1, GHDC, GHR,
GID4, GID8, GIGYF2, GIMAP2, GIN1, GINM1, GINS1, GINS3, GINS4, GIPC1, GIPC2, GIT1, GIT2, GJB3, GJB4, GK5, GLA, GLB1, GLCCI1, GLCE, GLI1, GLIPR1L2, GLIS3, GLMP, GLO1,
GLRA1, GLRA3, GLRX5, GLS, GLS2, GLT8D2, GLTPD2, GLUD1, GLUL, GLYCTK, GMEB1, GMEB2, GMFB, GMNN, GMPPA, GMPR, GMPR2, GNA12, GNA13, GNAI1, GNAI2, GNAI3, GNAL, GNAQ, GNB1
